Organism: Homo sapiens
Source: Harmonizome dataset HPO Gene-Disease Associations
Set type: phenotype
Association: gene-phenotype associations by mapping disease genes to disease phenotypes
Measurement: association by data aggregation

Genes (12):
AIRE, CARD9, CIITA, CLEC7A, EPG5, IL17F, IL17RA, IL2RG, RFX5, RFXANK, RFXAP, STAT1

Set: recurrent cutaneous fungal infections
Link: http://compbio.charite.de/hpoweb/showterm?id=HP:0011370
